Organism: Homo sapiens
Source: Probes & Drugs

Targets (5):
- AMPC: inhibitor; covalent
- BLA: biochemical pActivity 8.52
- BLAL2: inhibitor; covalent
- DACA: inhibitor; covalent
- OXA-10: cellular pActivity 5.29

Compound: PD193683
